GO0015074 dna integration
Homo sapiens, miEAA, miRWalk GO mature

microRNAs (11):
- hsa-miR-375-3p
- hsa-let-7b-5p
- hsa-miR-1-3p
- hsa-miR-182-5p
- hsa-miR-484
- hsa-miR-17-5p
- hsa-miR-877-3p
- hsa-miR-96-5p
- hsa-miR-215-5p
- hsa-miR-192-5p
- hsa-miR-181a-5p
